# POSTN

Organism: Homo sapiens
Source: miEAA, NPInter mature

microRNAs (14):
hsa-miR-140-3p, hsa-miR-143-3p, hsa-miR-145-3p, hsa-miR-146a-3p, hsa-miR-146b-3p, hsa-miR-18a-3p, hsa-miR-18b-3p, hsa-miR-22-3p, hsa-miR-374b-3p, hsa-miR-4320, hsa-miR-562, hsa-miR-575, hsa-miR-589-3p, hsa-miR-609
